# Vip, Temporal cortex

Organism: Homo sapiens
Source: singleCellBase
Tissue: Temporal cortex

Markers, PMID 33028830 (8):
- GRM1 (glutamate metabotropic receptor 1)
- NPR3 (natriuretic peptide receptor 3)
- TAC3 (tachykinin precursor 3)
- ABI3BP (ABI family member 3 binding protein)
- TAFA1 (TAFA chemokine like family member 1)
- VIP (vasoactive intestinal peptide)
- CALB2 (calbindin 2)
- LAMA3 (laminin subunit alpha 3)

Markers, PMID 33028830 (8):
- HTR2C (5-hydroxytryptamine receptor 2C)
- CBLN1 (cerebellin 1 precursor)
- LAMA3 (laminin subunit alpha 3)
- TAFA1 (TAFA chemokine like family member 1)
- TAC3 (tachykinin precursor 3)
- CALB2 (calbindin 2)
- VIP (vasoactive intestinal peptide)
- NPR3 (natriuretic peptide receptor 3)

Markers, PMID 33028830 (7):
CALB2, CRH, NPR3, TAC3, VIP, LAMA3, TAFA1

Markers, PMID 33028830 (9):
- LAMA3 (laminin subunit alpha 3)
- GGH (gamma-glutamyl hydrolase)
- TAC3 (tachykinin precursor 3)
- CALB2 (calbindin 2)
- TAFA1 (TAFA chemokine like family member 1)
- VIP (vasoactive intestinal peptide)
- SGCZ (sarcoglycan zeta)
- NPR3 (natriuretic peptide receptor 3)
- NRG1 (neuregulin 1)

Markers, PMID 33028830 (11):
- SEMA3C (semaphorin 3C)
- CALB2 (calbindin 2)
- NPR3 (natriuretic peptide receptor 3)
- VIP (vasoactive intestinal peptide)
- KCNJ2 (potassium inwardly rectifying channel subfamily J member 2)
- ADAMTSL1 (ADAMTS like 1)
- DACH2 (dachshund family transcription factor 2)
- TAFA1 (TAFA chemokine like family member 1)
- PENK (proenkephalin)
- TAC3 (tachykinin precursor 3)
- LAMA3 (laminin subunit alpha 3)

Markers, PMID 33028830 (8):
- SSTR1 (somatostatin receptor 1)
- CALB2 (calbindin 2)
- TRPM3 (transient receptor potential cation channel subfamily M member 3)
- TAFA1 (TAFA chemokine like family member 1)
- LAMA3 (laminin subunit alpha 3)
- VIP (vasoactive intestinal peptide)
- TAC3 (tachykinin precursor 3)
- NPR3 (natriuretic peptide receptor 3)

Markers, PMID 33028830 (9):
CALB2, LAMA3, LUZP2, NPR3, TAC3, TAFA1, TOX2, TYR, VIP

Subtypes: Vip_Abi3bp; Vip_Cbln1; Vip_Crh; Vip_Nrg1; Vip_Sema3c; Vip_Sstr1; Vip_Tyr
Papers: Identification of epilepsy-associated neuronal subtypes and gene expression underlying epileptogenesis
